FAD binding (GO:0071949)
Drosophila melanogaster, FlyEnrichr library GO Molecular Function 2018

Set type: genes annotated to a Gene Ontology molecular function

Genes (9):
Agps CG11257 CG5946 CG7560 cry D2hgdh Mical slgA Sqor
